# cell cycle progression in telophase: delayed

Organism: Candida albicans SC5314
Source: Candida Genome Database phenotype annotations

Progression of cells through telophase, the last of the stages of mitosis during M phase of the mitotic cell cycle.

Genes whose perturbation gives this phenotype (1):
- CDC20 (ubiquitin-protein transferase activating protein): repressible, heterozygous diploid, classical genetics, repressing conditions, supplemented with methionine and cyst PMID:21398510
